Gene set: Hereditary Gingival Fibromatosis
Species: Homo sapiens
Database: Harmonizome dataset DisGeNET Gene-Disease Associations
Description: Hereditary gingival fibromatosis (HGF) is a rare benign, slowly progressive, non-inflammatory fibrous hyperplasia of the maxillary and mandibular gingivae that generally occurs with the eruption of the permanent (or more rarely the primary) dentition or even at birth. It presents as a localized or generalized, smooth or nodular overgrowth of the gingival tissues of varying severity. It can be isolated, with autosomal dominant inheritance, or as part of a syndrome. (Orphanet Rare Disease Ontology, Orphanet_2024)
Link: https://www.disgenet.org/browser/0/1/0/C0399440
Set type: disease
Association: gene-disease associations curated from genetic association studies
Measurement: genetic association by data aggregation from genome-wide association and other genetic association studies

Genes (77):
ACTB, ALB, ASCL1, ASH1L, BMP2, BMP7, CAV1, CCN2, CD163, CDK2, CDK9, CDKN2A, CTNNB1, CXCL8, EGF, EGFR, ENAM, EPHB2, EZH2, F2R, FGF1, FN1, GPT, HAS3, HBG1,
HBG2, HES1, HGF, HPN, HPSE, ICAM1, IFNG, IGF1, IL13, IL1B, IL6, IL7, KISS1, MAPK1, MAPK8, MARK2, MET, MMP1, MMP2, MMP9, MSC, NGF, NR1I2, NRK, PAK4,
PCNA, PIK3CA, PIK3CB, PIK3CD, PIK3CG, PIK3R1, REST, SEMA3E, SERPINH1, SHH, SLC25A37, SLC52A2, SMN1, SMN2, SOCS1, SOS1, TGFB1, TGFB2, TGFB3, TGFBR2, TIMP1, TIMP2, TNF, TP53, UNC50,
VEGFA, XIAP
